GO term: positive regulation of protein localization to nucleus
Species: Rattus norvegicus
Database: Gene Ontology annotations
Description: Any process that activates or increases the frequency, rate or extent of protein localization to nucleus.
Identifier: GO:1900182
Synonyms: activation of protein localization in nucleus; positive regulation of protein localisation to nucleus; positive regulation of protein localization in cell nucleus; positive regulation of protein localization in nucleus; up regulation of protein localisation to nucleus; up regulation of protein localization in cell nucleus
Parent terms: is a regulation of protein localization to nucleus; is a positive regulation of protein localization
Regulates: positively regulates protein localization to nucleus
Child terms with annotated genes: positive regulation of protein import into nucleus (53); positive regulation of protein localization to nucleolus (7); positive regulation of protein localization to Cajal body (2)
Aspect: biological process
Evidence codes: IDA direct assay; IEA electronic annotation; IMP mutant phenotype; ISO sequence orthology; ISS sequence or structural similarity

Genes annotated directly (13):
- Bmp4 (bone morphogenetic protein 4): acts upstream of positive effect, ISS; ISO
- Cav2 (caveolin 2): involved in, IDA (part of insulin receptor signaling pathway) PMID:20455999
- Cdk5rap3 (CDK5 regulatory subunit associated protein 3): involved in, ISS; ISO
- Edn1 (endothelin 1): involved in, ISS; IEA; ISO
- Fyn (FYN proto-oncogene, Src family tyrosine kinase): acts upstream of or within, ISO | involved in, ISO
- Hnrnpm (heterogeneous nuclear ribonucleoprotein M): involved in, IMP PMID:14597422
- Limk2 (LIM domain kinase 2): involved in, ISS; ISO
- Ogt (O-linked N-acetylglucosamine (GlcNAc) transferase): involved in, IMP PMID:16052526
- Park7 (Parkinsonism associated deglycase): involved in, ISS; ISO
- Parp1 (poly (ADP-ribose) polymerase 1): involved in, IMP PMID:22073128
- Tesk1 (testis associated actin remodelling kinase 1): involved in, ISS; IEA; ISO
- Tgfb1 (transforming growth factor, beta 1): acts upstream of or within, ISO | involved in, IEA; ISO
- Yap1 (Yes1 associated transcriptional regulator): involved in, ISS; IEA; ISO

Genes annotated directly: involved in, IEA; ISO (11):
- Card10 (caspase recruitment domain family, member 10)
- Cdk1 (cyclin-dependent kinase 1)
- Dtx3l (deltex E3 ubiquitin ligase 3L)
- Fermt2 (FERM domain containing kindlin 2)
- Ipo7 (importin 7)
- Jak1 (Janus kinase 1)
- Parp9 (poly (ADP-ribose) polymerase family, member 9)
- Sesn2 (sestrin 2)
- Tcf7l2 (transcription factor 7 like 2)
- Tfrc (transferrin receptor)
- Wwtr1 (WW domain containing transcription regulator 1)

Genes annotated directly: involved in, ISO (14):
Akt1 Cdkn2a Crebbp Eif2ak3 F2 Ins2 Kat7 Lamtor5 Ngfr Ppp3cb Rock1 Rock2 Tgfb2 Tyk2

Genes annotated directly: acts upstream of or within, ISO (6):
Cd2ap, Glis2, Ormdl3, Src, Stk11, Trim8

Further genes annotated to more specific terms (59):
Cacnb4, Mavs, Ptgs2, Ran, Hdac3, Hsp90aa1, Pik3r1, Jup, Hcls1, Ptpn22, Npm1, Mapk1, Flna, Brca1, Dmap1, Tnfrsf1a, Tpr, Il6, Ect2, Akap5, Zic1, Jak2, Uaca, Pinx1, Zpr1,
Chp2, Hyal2, Smo, Zc3h12a, Xbp1, Mcrs1, Cdh1, Mapk14, Bag3, Efcab7, Prkd1, Gper1, Larp7, Shh, Ep300, Ptpn5, Gli3, Pik3r2, Hsp90ab1, Nutf2, Rbm22, Ipo5, Tardbp, Sigmar1, Prkcd,
Mepce, Prkcq, Fam170a, Lep, Trim28, Nmd3, Tek, Ubr5, Tert
